# negative regulation of leucine import (GO:0060358)

Organism: Mus musculus
Source: miEAA, GO Annotations indirect mature

microRNAs (9):
- mmu-miR-342-3p
- mmu-miR-324-3p
- mmu-miR-7b-5p
- mmu-miR-377-3p
- mmu-miR-362-3p
- mmu-miR-329-3p
- mmu-miR-3473c
- mmu-miR-707
- mmu-miR-149-5p
